Organism: Homo sapiens
Source: miEAA, miRTarBase mature

microRNAs (11):
- hsa-miR-99a-5p
- hsa-miR-6829-5p
- hsa-miR-564
- hsa-miR-186-5p
- hsa-miR-6762-3p
- hsa-miR-100-5p
- hsa-miR-92a-3p
- hsa-miR-5580-5p
- hsa-miR-4446-3p
- hsa-miR-3692-5p
- hsa-miR-330-3p

microRNA set: ORC5
